Relations of Homo sapiens RPRML in curated interaction databases, through Pathway Commons

RPRML interacts with ERBB2 (IntAct/BioGRID) [PMID 31980649].